Curated Gene Ontology annotations of one organism
Evidence codes: ISS sequence or structural similarity

cytosol (cellular component, GO:0005829)
- CRY1a (Cryptochrome-1): located in, ISS (part of retinal cone cell)

photoreceptor disc membrane (cellular component, GO:0097381)
- CRY1a: located in, ISS (part of retinal cone cell)

photoreceptor outer segment membrane (cellular component, GO:0042622)
- CRY1a: located in, ISS (part of retinal cone cell)

Organism: Sylvia atricapilla
